Organism: Mus musculus
Source: Alliance of Genome Resources curated wild-type expression
Aspect: anatomical structure

Genes expressed here (22):
- Avil (advillin): (TS27, knock-in reporter) PMID:18160648; (TS22, knock-in reporter) PMID:18160648; 2 more
- Ccl2 (C-C motif chemokine ligand 2): (TS23, RNA in situ) PMID:21267068
- Cdh2 (cadherin 2): (TS20, immunohistochemistry) PMID:9240562
- Cntn2 (contactin 2): (TS20, immunohistochemistry) PMID:8089271
- Cyp17a1 (cytochrome P450, family 17, subfamily a, polypeptide 1): (TS26, immunohistochemistry) PMID:7588260
- Dnajb5 (DnaJ heat shock protein family (Hsp40) member B5): (TS23, RNA in situ) PMID:21267068
- Ebf1 (early B cell factor 1): (TS20, immunohistochemistry) PMID:8756438
- Eya2 (EYA transcriptional coactivator and phosphatase 2): (TS19, RNA in situ) PMID:9006082; (TS20, RNA in situ) PMID:9006082
- Fyn (Fyn proto-oncogene, Src family tyrosine kinase): (TS20, immunohistochemistry)
- Lpar2 (lysophosphatidic acid receptor 2): (TS23, RNA in situ) PMID:21267068
- Lypd1 (Ly6/Plaur domain containing 1): (TS23, RNA in situ) PMID:21267068
- Map3k12 (mitogen-activated protein kinase kinase kinase 12): (TS22, immunohistochemistry) PMID:15749080
- Mpz (myelin protein zero): (TS23, RNA in situ) PMID:21267068
- Nefm (neurofilament, medium polypeptide): (TS20, immunohistochemistry) PMID:21925156; (TS26, immunohistochemistry) PMID:21219475; 9 more
- Ntn3 (netrin 3): (TS22, immunohistochemistry) PMID:11231084
- Pnpla6 (patatin-like phospholipase domain containing 6): (TS21, RNA in situ) PMID:10640712
- Postn (periostin, osteoblast specific factor): (TS20, immunohistochemistry) PMID:18040074; (TS24, immunohistochemistry) PMID:18040074; 1 more
- Ptprg (protein tyrosine phosphatase receptor type G): (TS22, knock-in reporter) PMID:16782895
- Tubb3 (tubulin, beta 3 class III): (TS21, immunohistochemistry) PMID:12074562; (TS20, immunohistochemistry) PMID:18177855; 3 more
- Uchl1 (ubiquitin carboxy-terminal hydrolase L1): (TS21, immunohistochemistry) PMID:12074562
- Uqcc1 (ubiquinol-cytochrome c reductase complex assembly factor 1): (TS22, RNA in situ) PMID:11118897
- Zdhhc2 (zinc finger, DHHC domain containing 2): (TS23, RNA in situ) PMID:21267068

Structure: glossopharyngeal nerve
Identifier: EMAPA:17268
Parent terms: is a cranial nerve
